Organism: Homo sapiens
Source: Enrichr library DisGeNET
Set type: genes associated with a disease
Resource: https://www.disgenet.org

Genes (47):
A1CF, ADH1B, ALDH2, ALLC, ANKK1, ASIP, ASPA, ASPM, ATG5, BDNF, C3, CHRM2, CHRNA2, CLTA, COMT, CSF2, DLX4, DRD2, DRD4, DRD5, EIF4EBP1, GUCY2D, GYPA, HTR1B, LAMC2,
LIPA, LMO3, MAOA, MAOB, MMUT, OPRM1, OR2AG1, OXT, OXTR, PIK3CA, PPP1R1B, PTPRC, ROPN1L, SLC6A3, SLC6A4, SNAP25, TPH1, TPH2, TRIO, WASF1, WASF2, WASF3

Gene set: Antisocial behavior
